resistance to chemicals: decreased (aflatoxin B1)
Saccharomyces cerevisiae S288C, Saccharomyces Genome Database phenotype annotations

Parent terms: is a resistance to chemicals: decreased

Genes whose perturbation gives this phenotype (81):
- AKL1 (serine/threonine protein kinase AKL1): null, homozygous diploid, competitive growth, increased sensitivity to aflatoxin B1 (AFB1) in cells expressing human CYP1A2, resulting in metaboli PMID:32994210
- ATG29 (Atg29p): null, homozygous diploid, competitive growth, increased sensitivity to aflatoxin B1 (AFB1) in cells expressing human CYP1A2, resulting in metaboli PMID:32994210
- ATO3 (putative ammonium permease ATO3): null, homozygous diploid, competitive growth, increased sensitivity to aflatoxin B1 (AFB1) in cells expressing human CYP1A2, resulting in metaboli PMID:32994210
- ATP11 (Atp11p): null, homozygous diploid, competitive growth, increased sensitivity to aflatoxin B1 (AFB1) in cells expressing human CYP1A2, resulting in metaboli PMID:32994210
- ATP15 (F1F0 ATP synthase subunit epsilon): null, homozygous diploid, competitive growth, increased sensitivity to aflatoxin B1 (AFB1) in cells expressing human CYP1A2, resulting in metaboli PMID:32994210
- AUA1 (Aua1p): null, homozygous diploid, competitive growth, increased sensitivity to aflatoxin B1 (AFB1) in cells expressing human CYP1A2, resulting in metaboli PMID:32994210
- BCK2 (Bck2p): null, homozygous diploid, competitive growth, increased sensitivity to aflatoxin B1 (AFB1) in cells expressing human CYP1A2, resulting in metaboli PMID:32994210
- BIT2 (Bit2p): null, homozygous diploid, competitive growth, increased sensitivity to aflatoxin B1 (AFB1) in cells expressing human CYP1A2, resulting in metaboli PMID:32994210
- BLM10 (proteasome activator BLM10): null, homozygous diploid, competitive growth, increased sensitivity to aflatoxin B1 (AFB1) in cells expressing human CYP1A2, resulting in metaboli PMID:32994210
- BSC1 (Bsc1p): null, homozygous diploid, competitive growth, increased sensitivity to aflatoxin B1 (AFB1) in cells expressing human CYP1A2, resulting in metaboli PMID:32994210
- BUD20 (Bud20p): null, homozygous diploid, competitive growth, increased sensitivity to aflatoxin B1 (AFB1) in cells expressing human CYP1A2, resulting in metaboli PMID:32994210
- CKB1 (casein kinase 2 regulatory subunit CKB1): null, homozygous diploid, competitive growth, increased sensitivity to aflatoxin B1 (AFB1) in cells expressing human CYP1A2, resulting in metaboli PMID:32994210
- CKB2 (casein kinase 2 regulatory subunit CKB2): null, homozygous diploid, competitive growth, increased sensitivity to aflatoxin B1 (AFB1) in cells expressing human CYP1A2, resulting in metaboli PMID:32994210
- CLB5 (B-type cyclin CLB5): null, homozygous diploid, competitive growth, increased sensitivity to aflatoxin B1 (AFB1) in cells expressing human CYP1A2, resulting in metaboli PMID:32994210
- CLG1 (Clg1p): null, homozygous diploid, competitive growth, increased sensitivity to aflatoxin B1 (AFB1) in cells expressing human CYP1A2, resulting in metaboli PMID:32994210
- CSM2 (Csm2p): null, classical genetics, increased sensitivity to aflatoxin B1 (AFB1) in cells expressing human CYP1A2, resulting in metaboli PMID:32994210; null, homozygous diploid, competitive growth, increased sensitivity to aflatoxin B1 (AFB1) in cells expressing human CYP1A2, resulting in metaboli PMID:32994210
- CUE1 (Cue1p): null, homozygous diploid, competitive growth, increased sensitivity to aflatoxin B1 (AFB1) in cells expressing human CYP1A2, resulting in metaboli PMID:32994210
- DAL82 (Dal82p): null, homozygous diploid, competitive growth, increased sensitivity to aflatoxin B1 (AFB1) in cells expressing human CYP1A2, resulting in metaboli PMID:32994210
- DET1 (acid phosphatase DET1): null, homozygous diploid, competitive growth, increased sensitivity to aflatoxin B1 (AFB1) in cells expressing human CYP1A2, resulting in metaboli PMID:32994210
- DIT1 (Dit1p): null, homozygous diploid, competitive growth, increased sensitivity to aflatoxin B1 (AFB1) in cells expressing human CYP1A2, resulting in metaboli PMID:32994210
- DPB3 (DNA polymerase epsilon noncatalytic subunit): null, homozygous diploid, competitive growth, increased sensitivity to aflatoxin B1 (AFB1) in cells expressing human CYP1A2, resulting in metaboli PMID:32994210
- DUS1 (tRNA dihydrouridine synthase): null, homozygous diploid, competitive growth, increased sensitivity to aflatoxin B1 (AFB1) in cells expressing human CYP1A2, resulting in metaboli PMID:32994210
- ERV46 (retrograde cargo receptor ERV46): null, homozygous diploid, competitive growth, increased sensitivity to aflatoxin B1 (AFB1) in cells expressing human CYP1A2, resulting in metaboli PMID:32994210
- FKH2 (forkhead family transcription factor FKH2): null, homozygous diploid, competitive growth, increased sensitivity to aflatoxin B1 (AFB1) in cells expressing human CYP1A2, resulting in metaboli PMID:32994210
- FUM1 (fumarase FUM1): null, homozygous diploid, competitive growth, increased sensitivity to aflatoxin B1 (AFB1) in cells expressing human CYP1A2, resulting in metaboli PMID:32994210
- GFD1 (Gfd1p): null, homozygous diploid, competitive growth, increased sensitivity to aflatoxin B1 (AFB1) in cells expressing human CYP1A2, resulting in metaboli PMID:32994210
- GLO1 (lactoylglutathione lyase GLO1): null, homozygous diploid, competitive growth, increased sensitivity to aflatoxin B1 (AFB1) in cells expressing human CYP1A2, resulting in metaboli PMID:32994210
- GTB1 (Gtb1p): null, homozygous diploid, competitive growth, increased sensitivity to aflatoxin B1 (AFB1) in cells expressing human CYP1A2, resulting in metaboli PMID:32994210
- HXK2 (hexokinase 2): null, homozygous diploid, competitive growth, increased sensitivity to aflatoxin B1 (AFB1) in cells expressing human CYP1A2, resulting in metaboli PMID:32994210
- LAG2 (Lag2p): null, homozygous diploid, competitive growth, increased sensitivity to aflatoxin B1 (AFB1) in cells expressing human CYP1A2, resulting in metaboli PMID:32994210
- MET6 (5-methyltetrahydropteroyltriglutamate-homocysteine S-methyltransferase): null, homozygous diploid, competitive growth, increased sensitivity to aflatoxin B1 (AFB1) in cells expressing human CYP1A2, resulting in metaboli PMID:32994210
- MIS1 (trifunctional formate-tetrahydrofolate ligase/methenyltetrahydrofolate cyclohydrolase/methylenetetrahydrofolate dehydrogenase MIS1): null, homozygous diploid, competitive growth, increased sensitivity to aflatoxin B1 (AFB1) in cells expressing human CYP1A2, resulting in metaboli PMID:32994210
- MIX23 (Mix23p): null, homozygous diploid, competitive growth, increased sensitivity to aflatoxin B1 (AFB1) in cells expressing human CYP1A2, resulting in metaboli PMID:32994210
- MMS4 (Mms4p): null, homozygous diploid, competitive growth, increased sensitivity to aflatoxin B1 (AFB1) in cells expressing human CYP1A2, resulting in metaboli PMID:32994210
- MNN10 (alpha-1,6-mannosyltransferase): null, homozygous diploid, competitive growth, increased sensitivity to aflatoxin B1 (AFB1) in cells expressing human CYP1A2, resulting in metaboli PMID:32994210
- MRPL35 (mitochondrial 54S ribosomal protein mL38 MRPL35): null, homozygous diploid, competitive growth, increased sensitivity to aflatoxin B1 (AFB1) in cells expressing human CYP1A2, resulting in metaboli PMID:32994210
- NRP1 (Nrp1p): null, homozygous diploid, competitive growth, increased sensitivity to aflatoxin B1 (AFB1) in cells expressing human CYP1A2, resulting in metaboli PMID:32994210
- NUP60 (FG-nucleoporin NUP60): null, homozygous diploid, competitive growth, increased sensitivity to aflatoxin B1 (AFB1) in cells expressing human CYP1A2, resulting in metaboli PMID:32994210
- PEX3 (Pex3p): null, homozygous diploid, competitive growth, increased sensitivity to aflatoxin B1 (AFB1) in cells expressing human CYP1A2, resulting in metaboli PMID:32994210
- PIB2 (Pib2p): null, homozygous diploid, competitive growth, increased sensitivity to aflatoxin B1 (AFB1) in cells expressing human CYP1A2, resulting in metaboli PMID:32994210
- PIP2 (oleate-activated transcription factor PIP2): null, homozygous diploid, competitive growth, increased sensitivity to aflatoxin B1 (AFB1) in cells expressing human CYP1A2, resulting in metaboli PMID:32994210
- PLN1 (Pln1p): null, homozygous diploid, competitive growth, increased sensitivity to aflatoxin B1 (AFB1) in cells expressing human CYP1A2, resulting in metaboli PMID:32994210
- PPG1 (putative serine/threonine-protein kinase PPG1): null, homozygous diploid, competitive growth, increased sensitivity to aflatoxin B1 (AFB1) in cells expressing human CYP1A2, resulting in metaboli PMID:32994210
- PSY2 (Psy2p): null, homozygous diploid, competitive growth, increased sensitivity to aflatoxin B1 (AFB1) in cells expressing human CYP1A2, resulting in metaboli PMID:32994210
- PSY3 (Psy3p): null, homozygous diploid, competitive growth, increased sensitivity to aflatoxin B1 (AFB1) in cells expressing human CYP1A2, resulting in metaboli PMID:32994210
- PYK2 (pyruvate kinase PYK2): null, homozygous diploid, competitive growth, increased sensitivity to aflatoxin B1 (AFB1) in cells expressing human CYP1A2, resulting in metaboli PMID:32994210
- RAD1 (ssDNA endodeoxyribonuclease RAD1): null, homozygous diploid, competitive growth, increased sensitivity to aflatoxin B1 (AFB1) in cells expressing human CYP1A2, resulting in metaboli PMID:32994210
- RAD17 (Rad17p): null, homozygous diploid, competitive growth, increased sensitivity to aflatoxin B1 (AFB1) in cells expressing human CYP1A2, resulting in metaboli PMID:32994210
- RAD18 (E3 ubiquitin-protein ligase RAD18): null, homozygous diploid, competitive growth, increased sensitivity to aflatoxin B1 (AFB1) in cells expressing human CYP1A2, resulting in metaboli PMID:32994210
- RAD2 (ssDNA endodeoxyribonuclease RAD2): null, homozygous diploid, competitive growth, increased sensitivity to aflatoxin B1 (AFB1) in cells expressing human CYP1A2, resulting in metaboli PMID:32994210
- RAD23 (Rad23p): null, homozygous diploid, competitive growth, increased sensitivity to aflatoxin B1 (AFB1) in cells expressing human CYP1A2, resulting in metaboli PMID:32994210
- RAD4 (Rad4p): null, classical genetics, increased sensitivity to aflatoxin B1 (AFB1) in cells expressing human CYP1A2, resulting in metaboli PMID:32994210; null, homozygous diploid, competitive growth, increased sensitivity to aflatoxin B1 (AFB1) in cells expressing human CYP1A2, resulting in metaboli PMID:32994210
- RAD51 (recombinase RAD51): null, classical genetics, increased sensitivity to aflatoxin B1 (AFB1) in cells expressing human CYP1A2, resulting in metaboli PMID:32994210
- RAD52 (recombinase RAD52): null, homozygous diploid, increased sensitivity to aflatoxin B1 (AFB1) in cells expressing human CYP1A2, resulting in metaboli PMID:32994210
- RAD54 (DNA-dependent ATPase RAD54): null, homozygous diploid, competitive growth, increased sensitivity to aflatoxin B1 (AFB1) in cells expressing human CYP1A2, resulting in metaboli PMID:32994210
- RAD55 (putative DNA-dependent ATPase RAD55): null, homozygous diploid, competitive growth, increased sensitivity to aflatoxin B1 (AFB1) in cells expressing human CYP1A2, resulting in metaboli PMID:32994210
- RAV1 (Rav1p): null, homozygous diploid, competitive growth, increased sensitivity to aflatoxin B1 (AFB1) in cells expressing human CYP1A2, resulting in metaboli PMID:32994210
- REV1 (deoxycytidyl transferase): null, homozygous diploid, competitive growth, increased sensitivity to aflatoxin B1 (AFB1) in cells expressing human CYP1A2, resulting in metaboli PMID:32994210
- REV3 (DNA-directed DNA polymerase): null, homozygous diploid, competitive growth, increased sensitivity to aflatoxin B1 (AFB1) in cells expressing human CYP1A2, resulting in metaboli PMID:32994210
- RIT1 (tRNA A64-2'-O-ribosylphosphate transferase): null, homozygous diploid, competitive growth, increased sensitivity to aflatoxin B1 (AFB1) in cells expressing human CYP1A2, resulting in metaboli PMID:32994210
- RNR3 (ribonucleotide-diphosphate reductase subunit RNR3): null, homozygous diploid, competitive growth, increased sensitivity to aflatoxin B1 (AFB1) in cells expressing human CYP1A2, resulting in metaboli PMID:32994210
- ROT2 (glucan 1,3-alpha-glucosidase ROT2): null, homozygous diploid, competitive growth, increased sensitivity to aflatoxin B1 (AFB1) in cells expressing human CYP1A2, resulting in metaboli PMID:32994210
- RPN10 (proteasome regulatory particle base subunit RPN10): null, homozygous diploid, competitive growth, increased sensitivity to aflatoxin B1 (AFB1) in cells expressing human CYP1A2, resulting in metaboli PMID:32994210
- RPS4A (40S ribosomal protein eS4 RPS4A): null, homozygous diploid, competitive growth, increased sensitivity to aflatoxin B1 (AFB1) in cells expressing human CYP1A2, resulting in metaboli PMID:32994210
- RVS167 (amphiphysin): null, homozygous diploid, competitive growth, increased sensitivity to aflatoxin B1 (AFB1) in cells expressing human CYP1A2, resulting in metaboli PMID:32994210
- SCW10 (putative family 17 glucosidase): null, homozygous diploid, competitive growth, increased sensitivity to aflatoxin B1 (AFB1) in cells expressing human CYP1A2, resulting in metaboli PMID:32994210
- SHH3 (protein SHH3): null, homozygous diploid, competitive growth, increased sensitivity to aflatoxin B1 (AFB1) in cells expressing human CYP1A2, resulting in metaboli PMID:32994210
- SHU1 (Shu1p): null, homozygous diploid, competitive growth, increased sensitivity to aflatoxin B1 (AFB1) in cells expressing human CYP1A2, resulting in metaboli PMID:32994210
- SHU2 (Shu2p): null, homozygous diploid, competitive growth, increased sensitivity to aflatoxin B1 (AFB1) in cells expressing human CYP1A2, resulting in metaboli PMID:32994210
- SPO1 (putative carboxylic ester hydrolase): null, homozygous diploid, competitive growth, increased sensitivity to aflatoxin B1 (AFB1) in cells expressing human CYP1A2, resulting in metaboli PMID:32994210
- SSM4 (E3 ubiquitin-protein ligase SSM4): null, homozygous diploid, competitive growth, increased sensitivity to aflatoxin B1 (AFB1) in cells expressing human CYP1A2, resulting in metaboli PMID:32994210
- SVF1 (Svf1p): null, homozygous diploid, competitive growth, increased sensitivity to aflatoxin B1 (AFB1) in cells expressing human CYP1A2, resulting in metaboli PMID:32994210
- SWM1 (Swm1p): null, homozygous diploid, competitive growth, increased sensitivity to aflatoxin B1 (AFB1) in cells expressing human CYP1A2, resulting in metaboli PMID:32994210
- TCM62 (Tcm62p): null, homozygous diploid, competitive growth, increased sensitivity to aflatoxin B1 (AFB1) in cells expressing human CYP1A2, resulting in metaboli PMID:32994210
- TES1 (palmitoyl-CoA hydrolase): null, homozygous diploid, competitive growth, increased sensitivity to aflatoxin B1 (AFB1) in cells expressing human CYP1A2, resulting in metaboli PMID:32994210
- TMA20 (translation machinery-associated protein 20): null, homozygous diploid, competitive growth, increased sensitivity to aflatoxin B1 (AFB1) in cells expressing human CYP1A2, resulting in metaboli PMID:32994210
- TRM9 (tRNA (carboxymethyluridine(34)-5-O)-methyltransferase): null, homozygous diploid, competitive growth, increased sensitivity to aflatoxin B1 (AFB1) in cells expressing human CYP1A2, resulting in metaboli PMID:32994210
- TRX3 (Trx3p): null, homozygous diploid, competitive growth, increased sensitivity to aflatoxin B1 (AFB1) in cells expressing human CYP1A2, resulting in metaboli PMID:32994210
- VOA1 (Voa1p): null, homozygous diploid, competitive growth, increased sensitivity to aflatoxin B1 (AFB1) in cells expressing human CYP1A2, resulting in metaboli PMID:32994210
- VPS13 (membrane morphogenesis protein VPS13): null, homozygous diploid, competitive growth, increased sensitivity to aflatoxin B1 (AFB1) in cells expressing human CYP1A2, resulting in metaboli PMID:32994210
- YIH1 (Yih1p): null, homozygous diploid, competitive growth, increased sensitivity to aflatoxin B1 (AFB1) in cells expressing human CYP1A2, resulting in metaboli PMID:32994210
